# Norovirus Hu/GII-4/CGMH07/2006/TW full_polyprotein 1..1699

Organism: Homo sapiens
Source: Enrichr library Virus-Host PPI P-HIPSTer 2020
Set type: human proteins that interact, or are predicted to interact, with a virus or viral protein
Resource: http://phipster.org/

Genes (53):
- ABL1 (ABL proto-oncogene 1, non-receptor tyrosine kinase)
- APP (amyloid beta precursor protein)
- ATM (ATM serine/threonine kinase)
- BAG3 (BAG cochaperone 3)
- BRCA1 (BRCA1 DNA repair associated)
- CALR (calreticulin)
- CBX5 (chromobox 5)
- CD8A (CD8 subunit alpha)
- CDK2 (cyclin dependent kinase 2)
- CSNK2A1 (casein kinase 2 alpha 1)
- CTNNB1 (catenin beta 1)
- CUL1 (cullin 1)
- CUL3 (cullin 3)
- DIAPH1 (diaphanous related formin 1)
- EGFR (epidermal growth factor receptor)
- EP300 (EP300 lysine acetyltransferase)
- ESR1 (estrogen receptor 1)
- EVL (Enah/Vasp-like)
- EZR (ezrin)
- FASLG (Fas ligand)
- FN1 (fibronectin 1)
- GRB2 (growth factor receptor bound protein 2)
- GSK3B (glycogen synthase kinase 3 beta)
- HSP90AA1 (heat shock protein 90 alpha family class A member 1)
- HSP90AB1 (heat shock protein 90 alpha family class B member 1)
- LILRB1 (leukocyte immunoglobulin like receptor B1)
- MSN (moesin)
- NPM1 (nucleophosmin 1)
- PFAS (phosphoribosylformylglycinamidine synthase)
- PKM (pyruvate kinase M1/2)
- PLEC (plectin)
- SFN (stratifin)
- SQSTM1 (sequestosome 1)
- SRC (SRC proto-oncogene, non-receptor tyrosine kinase)
- SRPK2 (SRSF protein kinase 2)
- STAT1 (signal transducer and activator of transcription 1)
- STAT3 (signal transducer and activator of transcription 3)
- SUMO2 (small ubiquitin like modifier 2)
- TAP2 (transporter 2, ATP binding cassette subfamily B member)
- TERF1 (telomeric repeat binding factor 1)
- TERF2 (telomeric repeat binding factor 2)
- TP53 (tumor protein p53)
- TRAF2 (TNF receptor associated factor 2)
- TRIB3 (tribbles pseudokinase 3)
- VARS1 (valyl-tRNA synthetase 1)
- VCAM1 (vascular cell adhesion molecule 1)
- VCP (valosin containing protein)
- YWHAB (tyrosine 3-monooxygenase/tryptophan 5-monooxygenase activation protein beta)
- YWHAE (tyrosine 3-monooxygenase/tryptophan 5-monooxygenase activation protein epsilon)
- YWHAG (tyrosine 3-monooxygenase/tryptophan 5-monooxygenase activation protein gamma)
- YWHAH (tyrosine 3-monooxygenase/tryptophan 5-monooxygenase activation protein eta)
- YWHAQ (tyrosine 3-monooxygenase/tryptophan 5-monooxygenase activation protein theta)
- YWHAZ (tyrosine 3-monooxygenase/tryptophan 5-monooxygenase activation protein zeta)
